negative regulation of protein localization to endosome
Macaca mulatta, Gene Ontology annotations

Any process that stops, prevents or reduces the frequency, rate or extent of protein localization to endosome.

Identifier: GO:1905667
Synonyms: down regulation of protein localisation in endosome; down regulation of protein localization in endosome; down regulation of protein localization to endosome; down-regulation of protein localisation in endosome; down-regulation of protein localization in endosome; down-regulation of protein localization to endosome
Parent terms: is a negative regulation of protein localization; is a regulation of protein localization to endosome
Regulates: negatively regulates protein localization to endosome
Aspect: biological process
Evidence codes: IEA electronic annotation

Genes annotated directly (1):
- ANKRD13A (ankyrin repeat domain 13A): involved in, IEA
